Organism: Rattus norvegicus
Source: miEAA, miRWalk GO mature

microRNAs (3):
- rno-miR-34a-5p
- rno-miR-494-3p
- rno-miR-499-5p

microRNA set: GO0048708 astrocyte differentiation
